GPR83 (Homo sapiens): relations recorded in curated interaction databases

GPR83 interacts with ACVR1B (BioGRID) [PMID 33961781]; DDR1 (BioGRID) [PMID 33961781].